# PAM complex, Tim23 associated import motor

Organism: Gallus gallus
Source: Gene Ontology annotations
Aspect: cellular component
Evidence codes: IBA biological aspect of ancestor; IEA electronic annotation

Protein complex located on the matrix side of the mitochondrial inner membrane and associated with the TIM23 mitochondrial import inner membrane translocase complex (GO:0005744); ATPase motor activity to drive import of proteins into the mitochondrial matrix.

Genes annotated directly (3):
- A0A8V0YYD2: part of, IBA; IEA
- DNAJC15 (DnaJ heat shock protein family (Hsp40) member C15): part of, IBA
- GRPEL2 (GrpE like 2, mitochondrial): part of, IBA

Identifier: GO:0001405
Synonyms: mitochondrial import motor; PAM complex; pre-sequence translocase-associated import motor; presequence translocase-associated import motor
Parent terms: is a inner mitochondrial membrane protein complex; part of TIM23 mitochondrial import inner membrane translocase complex; part of mitochondrial matrix
